microRNA set: POLR2A
Species: Homo sapiens
Database: miEAA, NPInter mature

microRNAs (57):
hsa-miR-744-3p, hsa-miR-548i, hsa-miR-449c-3p, hsa-miR-214-3p, hsa-miR-873-5p, hsa-miR-1283, hsa-miR-577, hsa-miR-410-3p, hsa-miR-652-3p, hsa-miR-940, hsa-miR-885-3p, hsa-miR-16-1-3p, hsa-miR-10b-3p, hsa-miR-3163, hsa-miR-524-3p, hsa-miR-3166, hsa-miR-34b-3p, hsa-miR-628-3p, hsa-miR-194-5p, hsa-miR-1305, hsa-miR-508-3p, hsa-miR-93-3p, hsa-miR-513a-3p, hsa-miR-324-3p, hsa-miR-3074-3p,
hsa-miR-30e-3p, hsa-miR-761, hsa-miR-454-3p, hsa-miR-132-3p, hsa-miR-30d-3p, hsa-miR-548a-5p, hsa-miR-411-3p, hsa-miR-302a-3p, hsa-miR-1301-3p, hsa-miR-802, hsa-miR-607, hsa-miR-616-3p, hsa-miR-30b-3p, hsa-miR-1324, hsa-miR-545-3p, hsa-miR-495-3p, hsa-miR-646, hsa-miR-342-3p, hsa-miR-548h-5p, hsa-miR-548d-3p, hsa-miR-22-3p, hsa-miR-548g-3p, hsa-miR-548w, hsa-miR-548c-3p, hsa-miR-615-3p,
hsa-miR-548j-5p, hsa-miR-30c-1-3p, hsa-miR-3065-3p, hsa-miR-30a-3p, hsa-miR-548b-3p, hsa-miR-373-3p, hsa-miR-377-3p
